Organism: Rattus norvegicus
Source: Wikipathways, Enrichment Map gene sets

Genes (14):
- Adsl (adenylosuccinate lyase)
- Adss2 (adenylosuccinate synthase 2)
- Dhfr (dihydrofolate reductase)
- Hprt1 (hypoxanthine phosphoribosyltransferase 1)
- Impdh1 (inosine monophosphate dehydrogenase 1)
- Mthfd2 (methylenetetrahydrofolate dehydrogenase (NADP+ dependent) 2, methenyltetrahydrofolate cyclohydrolase)
- Nme2 (NME/NM23 nucleoside diphosphate kinase 2)
- Polb (DNA polymerase beta)
- Pold1 (DNA polymerase delta 1, catalytic subunit)
- Polg (DNA polymerase gamma, catalytic subunit)
- Prps2 (phosphoribosyl pyrophosphate synthetase 2)
- Rrm2 (ribonucleotide reductase regulatory subunit M2)
- Sat1 (spermidine/spermine N1-acetyl transferase 1)
- Srm (spermidine synthase)

Pathway: Nucleotide metabolism
Identifier: WP146
